Transcription factor: ZNF626 (zinc finger protein 626)
Species: Homo sapiens
Database: ChEA3 tissue library, muscle
Content: genes co-expressed with the factor in samples of this tissue

Co-expressed genes (300):
KRABD5, ZNF430, TRNT1, ZNF675, ZNF486, ZNF43, ZNF826P, TRAPPC2, ZNF674, ZFP82, ZNF429, ZNF382, ZNF829, ZNF665, ZNF347, ZNF570, ZNF708, ZNF506, ZNF766, NEK5, LY9, KIN, ZNF765, TYW5, ZNF677,
NANOG, MAP3K13, MRPS17P1, ZNF713, METTL6, RP11-526A4.1, RP5-1063M23.3, SANBR, C9orf85, ZNF483, ATG10, ZBTB8A, LRRC57, ZNF431, LCN15, LRRC74B, STRC, ZNF225, CLEC2D, CCDC171, ZNF891, USP8, RRN3P1, GPALPP1, TSPAN10,
NAPG, ZNF85, ZNF549, CFAP221, ZNF234, LINC02898, RP11-586D19.1, WHAMMP3, ZNF557, UGT1A1, RP5-1000K24.2, PPP5D1P, SLC28A2, ZNF490, CFAP97D1, ZNF426, ZNF141, DISP2, MORN3, ZNF493, ZNF8, SEC14L6, SHPRH, DDX25, SLC25A53,
ALG11, ZNF440, MACC1, ZNF101, THAP6, AP005901.1, ZNF200, CYP4F8, CRX, KLRK1, C2orf92, NPFFR1, HAMP, METTL8, FAM227A, ZNF595, MPLKIP, ANKRD30B, NWD1, ZNF667, OR7E94P, EFCAB11, PAAF1, ACKR2, MOGAT3,
CCL28, SLC38A6, ZNF714, ZNF583, TMPRSS11BNL, ZBTB8B, PRDM5, SYCP1, SYT15, ZFP14, ZNF100, KCNG4, AC073333.1, HTRA4, ZNF527, PDCD6IPP2, ACOXL, NAALADL2, C2orf81, KIR3DX1, ZNF208, ZNF542P, NME7, ANKRD62, ZNF480,
ZNF529, TMEM68, MCPH1, MEIOC, GOSR1, MTHFD2L, AK9, DNAI4, ZNF726, HSD17B2, GTF2IP7, ZNF813, AC156455.2, NLRP12, ZNF605, ZNF562, ZNF701, EYS, ZNF660, FCRL2, ZKSCAN3, SCART1, TRPM3, CATSPERB, ALG14,
BBIP1, ZNG1A, LRRD1, HTN3, CCDC90B, MS4A10, ZNF383, CNOT2, TTC6, TMEM67, ZNF611, RP11-749H20.3, PUS7L, SHC4, RP11-402K9.1, RP11-111M22.2, SPATA6L, EIF4E, CCDC158, FAM221A, ZNF585A, AP002962.1, CCDC144BP, PPIP5K2, CCDC30,
ZNF737, ZNF320, TMEM116, CCDC144CP, EPPIN, TMEM106B, ZNF470, MCF2L2, DNAH9, NOX5, SLFN12L, ZNF37A, MYCBPAP, HELB, VWA5B1, CRYBB2P1, RSPH3, CCR4, SPP2, SCAI, CEP57L1, IZUMO1, SMAD2, CDKL5, CTB-134H23.3,
RP11-47I22.4, MAGI2, ZDHHC15, ZNF793, DLEU1, SLC4A8, ADH4, ZNF26, ZNF99, PXYLP1, ZNF850, ZNF780A, TSLIG3C, LINS1, THUMPD1, TSEN2, CATSPER2, ANKS4B, SGK3, RP11-153I24.5, MTO1, GPR82, ALPK1, ZNF616, HERC2P4,
ZC3H12B, USP49, LCLAT1, YIPF6, TRMT10B, IRAK1BP1, CA5A, ZMYM6, KCNMB1, ZNF791, ZNF70, KCNJ15, C12orf76, SACK1F, SLC27A5, HINFP, ZNF283, FAM151B, PLPP2, SLC35A3, ARHGAP15, ZNF439, DNAAF1, ZNF321P, ZNF876P,
GTPBP10, STMND1, ZNF492, ZRANB3, HYKK, SLC35E3, FRRS1L, RP11-849H4.2, EFHC1, DNAH7, POC1B, SPN, CCDC66, AP006285.1, AP006285.2, BCAS4, AC073065.3, TAS2R4, RP11-307A17.2, MACROD2, KCNV1, CTC-281F24.3, DNTTIP2, BCL2L15, TCAF2,
CYP27C1, SSTR2, POLN, ZNF585B, CACNA1A, ZNF519, STXBP4, CEP43, LYPD5, SIGLEC10, AGO3, AMD1P4, GYG2P1, POU5F2, SCLY, CCDC144A, FER, BEND2, POU5F1B, DNAL1, SPIRE2, PDE12, ZNF124, CTD-2554C21.2, METTL2B
